# hypothalamus development (GO:0021854)

Organism: Rattus norvegicus
Source: miEAA, GO Annotations indirect mature

microRNAs (4):
rno-let-7a-5p, rno-miR-18a-5p, rno-miR-200a-3p, rno-miR-208b-3p
